sperm annulus
Bos taurus, Gene Ontology annotations

The ring-like, filamentous structure located at the distal end of the midpiece of the sperm flagellum; the annulus is thought to form a diffusion barrier between the midpiece and the principal piece and serve as a stabilizing structure for tail rigidity.

Identifier: GO:0097227
Parent terms: is a cellular anatomical structure; part of sperm flagellum
Aspect: cellular component
Evidence codes: IBA biological aspect of ancestor; IEA electronic annotation; ISS sequence or structural similarity

Genes annotated directly (7):
- ADGB (androglobin): is active in, IBA | located in, IEA
- CIBAR1 (CBY1 interacting BAR domain containing 1): located in, ISS
- DNAH7 (dynein axonemal heavy chain 7): located in, IEA
- SEPTIN12 (septin 12): located in, ISS; IEA
- SEPTIN4 (septin 4): is active in, IBA
- SEPTIN7 (septin 7): located in, IEA
- SLC26A8 (solute carrier family 26 member 8): located in, ISS; IEA
